# acute lymphoblastic leukemia

Organism: Rattus norvegicus
Source: Rat Genome Database disease ontology annotations
Evidence codes: ISO sequence orthology; ISS sequence or structural similarity

A acute leukemia that is characterized by over production of lymphoblasts.

Genes annotated directly (128):
- Atrx (ATRX, chromatin remodeler): ISO from ClinVar PMID:25741868
- Bcl2 (BCL2, apoptosis regulator): severity, ISO PMID:25982455
- Gpx1 (glutathione peroxidase 1): ISO PMID:24698347 | treatment, ISO PMID:17317918
- Kdm2b (lysine demethylase 2B): ISO PMID:21310926
- Gpi (glucose-6-phosphate isomerase): ISO PMID:6589021
- Bcl2l1 (Bcl2-like 1): ISO PMID:19020783 | treatment, ISO PMID:12469194
- Abl1 (ABL proto-oncogene 1, non-receptor tyrosine kinase): ISO from CTD PMID:11984797
- Fas (Fas cell surface death receptor): ISO PMID:9711907 | disease progression, ISO PMID:10500800
- Ikzf2 (IKAROS family zinc finger 2): ISO from CTD PMID:23334668
- Ikzf1 (IKAROS family zinc finger 1): ISO from CTD PMID:19684604; ISO PMID:24786325; ISO from ClinVar PMID:25741868
- Cdkn2a_v1: disease progression, ISO PMID:25675863
- Ercc1 (ERCC excision repair 1, endonuclease non-catalytic subunit): ISO PMID:16723154 | susceptibility, ISO PMID:16435384
- Rb1 (RB transcriptional corepressor 1): ISO from CTD PMID:23334668
- Abcb1a (ATP binding cassette subfamily B member 1A): ISO from CTD PMID:22674224 | susceptibility, ISO PMID:22674224
- Fga (fibrinogen alpha chain): ISO PMID:25317080
- Nsun2 (NOP2/Sun RNA methyltransferase 2): ISO from ClinVar PMID:25741868
- Gnb1 (G protein subunit beta 1): ISO from CTD; ISO from OMIM; ISO from ClinVar PMID:25485910
- Ifng (interferon gamma): susceptibility, ISO PMID:21067287
- Arid5b (AT-rich interaction domain 5B): ISO from CTD PMID:19684603
- Dux4 (double homeobox 4): ISO from CTD PMID:27776115
- Nbn (nibrin): ISO from CTD; ISO from OMIM; ISO from ClinVar PMID:11325820; 1 more
- Ercc2 (ERCC excision repair 2, TFIIH core complex helicase subunit): ISO PMID:21987080
- Dntt (DNA nucleotidylexotransferase): ISO PMID:7020399
- Pax5 (paired box 5): ISO from ClinVar PMID:25741868; ISO from CTD PMID:26214592 | susceptibility, ISO from OMIM
- Vpreb1a (V-set pre-B cell surrogate light chain 1A): ISO from CTD PMID:26214592
- Cast (calpastatin): ISO PMID:11264179
- Pon1 (paraoxonase 1): susceptibility, ISO PMID:22976839
- Nt5c2 (5'-nucleotidase, cytosolic II): ISO from CTD PMID:23377183
- Crlf2 (cytokine receptor-like factor 2): ISO from CTD PMID:19838194
- Gstm1 (glutathione S-transferase mu 1): disease progression, ISO PMID:10666194 | susceptibility, ISO PMID:14607752; ISO PMID:15738600
- Hdac4 (histone deacetylase 4): treatment, ISO PMID:23948281
- Mefv (MEFV innate immunity regulator, pyrin): susceptibility, ISO PMID:22942567
- Cd86 (CD86 molecule): severity, ISO PMID:24283754
- Mtr (5-methyltetrahydrofolate-homocysteine methyltransferase): disease progression, ISO PMID:21618417; ISO PMID:26605150 | susceptibility, ISO PMID:15159311
- Nras (NRAS proto-oncogene, GTPase): disease progression, ISO PMID:25204082
- Mtrr (5-methyltetrahydrofolate-homocysteine methyltransferase reductase): ISO from CTD PMID:17136115 | susceptibility, ISO PMID:17136115; ISO PMID:23940529
- Erg (ETS transcription factor ERG): ISO from CTD PMID:27776115; ISO from ClinVar PMID:27993330
- Il10 (interleukin 10): ISO PMID:21653647 | treatment, ISO PMID:15860861
- Cdk6 (cyclin-dependent kinase 6): ISO from CTD PMID:24736461
- Hdac2 (histone deacetylase 2): disease progression, ISO PMID:23948281
- Flt3 (Fms related receptor tyrosine kinase 3): ISO from CTD; ISO from OMIM; ISO from ClinVar PMID:25741868
- Slc19a1 (solute carrier family 19 member 1): ISO from CTD PMID:17255265
- Casp8 (caspase 8): ISO from CTD PMID:22010212
- Dpyd (dihydropyrimidine dehydrogenase): ISO PMID:26846104 | disease progression, ISO PMID:26846104
- Hdac1 (histone deacetylase 1): disease progression, ISO PMID:23948281
- Cebpe (CCAAT/enhancer binding protein epsilon): ISO from CTD PMID:19684604
- Pramex1 (PRAME like, X-linked 1): severity, ISO PMID:27275197
- Cyba (cytochrome b-245 alpha chain): ISO PMID:19222940
- Idh1 (isocitrate dehydrogenase (NADP(+)) 1): ISO from CTD PMID:22674224
- Fpgs (folylpolyglutamate synthase): ISO from CTD PMID:25013492
- Eng (endoglin): disease progression, ISO PMID:17572488
- Snrpe (small nuclear ribonucleoprotein polypeptide E): severity, ISO PMID:23915977
- Nup214 (nucleoporin 214): ISO from CTD; ISO from OMIM; ISO from ClinVar PMID:25741868
- Uty (ubiquitously transcribed tetratricopeptide repeat containing, Y-linked): severity, ISO PMID:22377896
- Tm9sf2 (transmembrane 9 superfamily member 2): ISO PMID:12730115
- Cyp1b1 (cytochrome P450, family 1, subfamily b, polypeptide 1): ISO from CTD PMID:22674224
- Hk1 (hexokinase 1): ISO PMID:21921332
- Nos3 (nitric oxide synthase 3): disease progression, ISO PMID:20510681 | susceptibility, ISO PMID:23922896
- Rhog (ras homolog family member G): ISO from ClinVar PMID:9614181
- RT1-Bb (RT1 class II, locus Bb): ISO PMID:22434102; ISO PMID:9744491
- Kdm3b (lysine demethylase 3B): ISO PMID:22615488
- Gfi1b (growth factor independent 1B transcriptional repressor): ISO PMID:19360458
- Nqo1 (NAD(P)H quinone dehydrogenase 1): ISO from CTD PMID:11774269; ISO PMID:11774269; ISO PMID:18444911
- Cyp1a1 (cytochrome P450, family 1, subfamily a, polypeptide 1): susceptibility, ISO PMID:22964275; ISO PMID:23725389
- Tpmt (thiopurine S-methyltransferase): treatment, ISO PMID:17164697; ISO PMID:22009189
- Tp53 (tumor protein p53): ISO from CTD PMID:23334668
- Xrcc1 (X-ray repair cross complementing 1): ISO PMID:19101034; ISO from CTD PMID:21983886 | susceptibility, ISO PMID:21983886
- Dnmt3a (DNA methyltransferase 3 alpha): treatment, ISO PMID:25242092
- Hfe (homeostatic iron regulator): ISO PMID:10627122; ISO PMID:17107905
- Bcr (BCR activator of RhoGEF and GTPase): ISO from CTD; ISO from OMIM; ISO from ClinVar PMID:25741868
- Cyp1a2 (cytochrome P450, family 1, subfamily a, polypeptide 2): ISO from CTD PMID:22674224
- Crebbp (CREB binding lysine acetyltransferase): disease progression, ISO PMID:25917266
- Nat2 (N-acetyltransferase 2): ISO from CTD PMID:22200898 | susceptibility, ISO PMID:21888617; ISO PMID:25804798
- Hlf (HLF transcription factor, PAR bZIP family member): ISO from CTD PMID:26214592
- Ehmt1 (euchromatic histone lysine methyltransferase 1): ISO from CTD PMID:32889036
- Pag1 (phosphoprotein membrane anchor with glycosphingolipid microdomains 1): ISO from CTD PMID:23334668
- Cd40lg (CD40 ligand): ISO PMID:9292526
- Tcf3 (transcription factor 3): ISO from CTD PMID:26214592
- Abo (ABO, alpha 1-3-N-acetylgalactosaminyltransferase and alpha 1-3-galactosyltransferase): susceptibility, ISO PMID:17065136
- Aicda (activation-induced cytidine deaminase): treatment, ISO PMID:19759560
- Gsr (glutathione-disulfide reductase): ISO PMID:24191316
- Abcg2 (ATP binding cassette subfamily G member 2): ISO PMID:12100141 | disease progression, ISO PMID:15521915
- Gstp1 (glutathione S-transferase pi 1): disease progression, ISO PMID:10666194 | susceptibility, ISO PMID:15738600
- Irf4 (interferon regulatory factor 4): ISO PMID:19897031
- Myc (MYC proto-oncogene, bHLH transcription factor): disease progression, ISO PMID:25784651
- Cyp2e1 (cytochrome P450, family 2, subfamily e, polypeptide 1): ISO from CTD PMID:11774269
- Tcn2 (transcobalamin 2): ISO PMID:8754152
- RT1-Ba (RT1 class II, locus Ba): ISO PMID:9744491
- Prdm14 (PR/SET domain 14): ISO from CTD PMID:19043588
- Dhfr (dihydrofolate reductase): ISO PMID:9226157 | disease progression, ISO PMID:12972803; ISO PMID:19861437; ISO PMID:22969948
- Kdm6a (lysine demethylase 6A): severity, ISO PMID:22377896
- Tyr (tyrosinase): ISO from ClinVar PMID:25577957
- Cd46 (CD46 molecule): ISO PMID:16353080
- Ttc12 (tetratricopeptide repeat domain 12): ISO PMID:17657212
- Hoxd4 (homeo box D4): ISO from CTD PMID:15776434
- Hck (HCK proto-oncogene, Src family tyrosine kinase): ISO from CTD PMID:17344919
- Etv6 (ETS variant transcription factor 6): ISO from CTD PMID:17255265
- Cd79b (CD79b molecule): ISO PMID:21487112
- Kmt2a (lysine methyltransferase 2A): ISO from CTD PMID:24736461; ISS from MouseDO
- Cfb (complement factor B): ISO PMID:6958349
- Tal1 (TAL bHLH transcription factor 1, erythroid differentiation factor): ISO from CTD; ISO from ClinVar; ISO from OMIM
- Cspg4 (chondroitin sulfate proteoglycan 4): severity, ISO PMID:8562939
- Cdkn2a (cyclin-dependent kinase inhibitor 2A): ISO from CTD PMID:20453839 | disease progression, ISO PMID:10090949; ISO PMID:25675863 | susceptibility, ISO PMID:26104880
- Nsd2 (nuclear receptor binding SET domain protein 2): ISO from CTD PMID:24076604
- Gata3 (GATA binding protein 3): ISO from CTD PMID:35115686
- Ephx1 (epoxide hydrolase 1): ISO from CTD PMID:21983886 | susceptibility, ISO PMID:19593802; ISO PMID:21983886; ISO PMID:22930568
- H1f2 (H1.2 linker histone, cluster member): susceptibility, ISO PMID:19806355
- Tal2 (TAL bHLH transcription factor 2): ISO from CTD; ISO from OMIM
- Cyp2c79 (cytochrome P450, family 2, subfamily c, polypeptide 79): ISO from CTD PMID:22674224
- Kras (KRAS proto-oncogene, GTPase): ISO PMID:17910045 | disease progression, ISO PMID:25917266
- Ehmt2 (euchromatic histone lysine methyltransferase 2): ISO from CTD PMID:32889036
- Bax (BCL2 associated X, apoptosis regulator): ISO from CTD; ISO from OMIM
- Uqcrh (ubiquinol-cytochrome c reductase hinge protein): ISO from OMIM; ISO from ClinVar PMID:25741868
- Cyp3a9 (cytochrome P450, family 3, subfamily a, polypeptide 9): disease progression, ISO PMID:19650988 | susceptibility, ISO PMID:22215203
- F3 (coagulation factor III, tissue factor): ISO PMID:8429686
- Gh1 (growth hormone 1): treatment, ISO PMID:2494952
- Tyms (thymidylate synthetase): treatment, ISO PMID:25007187
- Gstt1 (glutathione S-transferase theta 1): disease progression, ISO PMID:10666194 | susceptibility, ISO PMID:14607752
- Csf3 (colony stimulating factor 3): treatment, ISO PMID:9250830
- Itpa (inosine triphosphatase): treatment, ISO PMID:22009189
- Ccnd1 (cyclin D1): ISO PMID:22391157
- Cyp2d4 (cytochrome P450, family 2, subfamily d, polypeptide 4): susceptibility, ISO PMID:11037802; ISO PMID:19593802
- Mthfr (methylenetetrahydrofolate reductase): ISO from CTD PMID:16706930 | disease progression, ISO PMID:19923983 | treatment, ISO PMID:21644011
- Abcc2 (ATP binding cassette subfamily C member 2): treatment, ISO PMID:24404132; ISO PMID:25007187
- Ikzf3 (IKAROS family zinc finger 3): ISO from CTD PMID:23334668
- Runx1 (RUNX family transcription factor 1): ISO from CTD PMID:17255265
- Arnt (aryl hydrocarbon receptor nuclear translocator): ISO from CTD PMID:22674224
- Tert (telomerase reverse transcriptase): ISO PMID:15621763; ISO PMID:23066086

Genes annotated directly: ISS from MouseDO (4):
- Ezh2 (enhancer of zeste 2 polycomb repressive complex 2 subunit)
- Lmo2 (LIM domain only 2)
- Notch3 (notch receptor 3)
- Pten (phosphatase and tensin homolog)

Shown not to apply (13):
- Nat2 : no association, ISO PMID:22215203
- Gstm1 : no association, ISO PMID:12827651
- Cyp1a1 : no association, ISO PMID:16676594
- Dpyd : no association, ISO PMID:26846104
- Tpmt : no association, ISO PMID:22009189; ISO PMID:24499706
- Cdkn2a : no association, ISO PMID:9204978
- Ephx1 : no association, ISO PMID:21983886; ISO PMID:22200898
- Xrcc1 : no association, ISO PMID:19101034
- Mtr : no association, ISO PMID:22453148
- Gstp1 : no association, ISO PMID:23979883
- Hfe : no association, ISO PMID:10627122
- Itpa : no association, ISO PMID:22009189
- Ercc2 : no association, ISO PMID:19101034

Further genes annotated to more specific terms (139):
- Acoxl (acyl-CoA oxidase-like)
- Ahr (aryl hydrocarbon receptor)
- Akr1c3 (aldo-keto reductase family 1, member C3)
- Apoe (apolipoprotein E)
- Atf7ip (activating transcription factor 7 interacting protein)
- Atm (ATM serine/threonine kinase)
- Bcl10 (BCL10, immune signaling adaptor)
- Bcl11a (BCL11 transcription factor A)
- Bcl11b (BCL11 transcription factor B)
- Birc5 (baculoviral IAP repeat-containing 5)
- Bmf (Bcl2 modifying factor)
- Bmp6 (bone morphogenetic protein 6)
- Bmpr1a (bone morphogenetic protein receptor type 1A)
- Brd2 (bromodomain containing 2)
- Btk (Bruton tyrosine kinase)
- Card11 (caspase recruitment domain family, member 11)
- Cbl (Cbl proto-oncogene)
- Ccdc50 (coiled-coil domain containing 50)
- Ccn2 (cellular communication network factor 2)
- Ccnd3 (cyclin D3)
- Ccr4 (C-C motif chemokine receptor 4)
- Ccr7 (C-C motif chemokine receptor 7)
- Cd163 (CD163 molecule)
- Cd274 (CD274 molecule)
- Cd28 (Cd28 molecule)
- Cd40 (CD40 molecule)
- Cd5 (Cd5 molecule)
- Cd68 (Cd68 molecule)
- Cd80 (Cd80 molecule)
- Cdkn2a_v2
- Clec2m (C-type lectin domain family 2, member M)
- Cnot3 (CCR4-NOT transcription complex, subunit 3)
- Cntn2 (contactin 2)
- Cpeb1 (cytoplasmic polyadenylation element binding protein 1)
- Csnk1a1 (casein kinase 1, alpha 1)
- Csnk2a1 (casein kinase 2 alpha 1)
- Csnk2b (casein kinase 2 beta)
- Ctcf (CCCTC-binding factor)
- Ctla4 (cytotoxic T-lymphocyte-associated protein 4)
- Cxcr4 (C-X-C motif chemokine receptor 4)
- Cyp2b3 (cytochrome P450, family 2, subfamily b, polypeptide 3)
- Dkc1 (dyskerin pseudouridine synthase 1)
- Dnmt3b (DNA methyltransferase 3 beta)
- Ercc4 (ERCC excision repair 4, endonuclease catalytic subunit)
- F13a1 (coagulation factor XIII A1 chain)
- Farp2 (FERM, ARH/RhoGEF and pleckstrin domain protein 2)
- Fbxw7 (F-box and WD repeat domain containing 7)
- Fh (fumarate hydratase)
- Foxp3 (forkhead box P3)
- Fyn (FYN proto-oncogene, Src family tyrosine kinase)
- Gata2 (GATA binding protein 2)
- Gnas (GNAS complex locus)
- Gpr183 (G protein-coupled receptor 183)
- Hmga1 (high mobility group AT-hook 1)
- Hnrnpa2b1 (heterogeneous nuclear ribonucleoprotein A2/B1)
- Icam1 (intercellular adhesion molecule 1)
- Icos (inducible T-cell co-stimulator)
- Ido1 (indoleamine 2,3-dioxygenase 1)
- Ifna1 (interferon, alpha 1)
- Il19 (interleukin 19)
- Il1a (interleukin 1 alpha)
- Il1b (interleukin 1 beta)
- Il1rn (interleukin 1 receptor antagonist)
- Il2 (interleukin 2)
- Il4 (interleukin 4)
- Il5 (interleukin 5)
- Il6 (interleukin 6)
- Il7r (interleukin 7 receptor)
- Irf8 (interferon regulatory factor 8)
- Isx (intestine-specific homeobox)
- Itga4 (integrin subunit alpha 4)
- Jak1 (Janus kinase 1)
- Jak3 (Janus kinase 3)
- Lef1 (lymphoid enhancer binding factor 1)
- Lmo1 (LIM domain only 1)
- Lyl1 (LYL1, basic helix-loop-helix family member)
- Mga (MAX dimerization protein MGA)
- Mir143 (microRNA 143)
- Mir145 (microRNA 145)
- Ms4a1 (membrane spanning 4-domains A1)
- Msh6 (mutS homolog 6)
- Mtor (mechanistic target of rapamycin kinase)
- Myb (MYB proto-oncogene, transcription factor)
- Mycn (MYCN proto-oncogene, bHLH transcription factor)
- Nf1 (neurofibromin 1)
- Notch1 (notch receptor 1)
- Nup98 (nucleoporin 98 and 96 precursor)
- P2rx7 (purinergic receptor P2X 7)
- Palb2 (partner and localizer of BRCA2)
- Pdgfra (platelet derived growth factor receptor alpha)
- Pecam1 (platelet and endothelial cell adhesion molecule 1)
- Phf6 (PHD finger protein 6)
- Plcg1 (phospholipase C, gamma 1)
- Plcg2 (phospholipase C, gamma 2)
- Pmaip1 (phorbol-12-myristate-13-acetate-induced protein 1)
- Polb (DNA polymerase beta)
- Ppp2r5c (protein phosphatase 2, regulatory subunit B', gamma)
- Prkcb (protein kinase C, beta)
- Prkd2 (protein kinase D2)
- Ptgs2 (prostaglandin-endoperoxide synthase 2)
- Ptpn11 (protein tyrosine phosphatase, non-receptor type 11)
- Ptpn2 (protein tyrosine phosphatase, non-receptor type 2)
- Qpct (glutaminyl-peptide cyclotransferase)
- Rbl2 (RB transcriptional corepressor like 2)
- Rpl10 (ribosomal protein L10)
- Rpl11 (ribosomal protein L11)
- Rpl5 (ribosomal protein L5)
- Sf3b1 (splicing factor 3b, subunit 1)
- Smarca4 (SWI/SNF related BAF chromatin remodeling complex subunit ATPase 4)
- Sp140 (SP140 nuclear body protein)
- Spi1 (Spi-1 proto-oncogene)
- Stat1 (signal transducer and activator of transcription 1)
- Stat3 (signal transducer and activator of transcription 3)
- Stat5a (signal transducer and activator of transcription 5A)
- Stat5b (signal transducer and activator of transcription 5B)
- Stk11 (serine/threonine kinase 11)
- Sufu (SUFU negative regulator of hedgehog signaling)
- Tcl1a (Tcl1 family Akt coactivator A)
- Tdo2 (tryptophan 2,3-dioxygenase)
- Terf2 (telomeric repeat binding factor 2)
- Tes (testin LIM domain protein)
- Tfpi (tissue factor pathway inhibitor)
- Tfrc (transferrin receptor)
- Thbd (thrombomodulin)
- Tlx1 (T-cell leukemia, homeobox 1)
- Tnf (tumor necrosis factor)
- Tnfrsf10b (TNF receptor superfamily member 10b)
- Tnfrsf11a (TNF receptor superfamily member 11A)
- Tnfsf11 (TNF superfamily member 11)
- Tnfsf13 (TNF superfamily member 13)
- Tnfsf8 (TNF superfamily member 8)
- Topbp1 (DNA topoisomerase II binding protein 1)
- Tp73 (tumor protein p73)
- Tyk2 (tyrosine kinase 2)
- Vav1 (vav guanine nucleotide exchange factor 1)
- Vdr (vitamin D receptor)
- Wt1 (WT1 transcription factor)
- Zeb2 (zinc finger E-box binding homeobox 2)
- Zfp36l2 (zinc finger protein 36, C3H type-like 2)

Identifier: DOID:9952
Synonyms: acute lymphoblastic leukaemia; acute lymphoblastic leukemia, adult; acute lymphoblastic leukemia, L1; acute lymphoblastic leukemia, L2; acute lymphoblastic leukemia, Philadelphia-positive; acute lymphocytic leukaemia
Parent terms: is a acute leukemia
Child terms with annotated genes: childhood acute lymphocytic leukemia (3); B-cell acute lymphoblastic leukemia (112); T-cell acute lymphoblastic leukemia (92); adult acute lymphocytic leukemia (2); Acute Lymphoblastic Leukemia, with Lymphomatous Features (1)
